# cortical cytoskeleton organization (GO:0030865)

Organism: Caenorhabditis elegans
Source: WormEnrichr library GO Biological Process 2018
Set type: genes annotated to a Gene Ontology biological process

Genes (19):
chc-1, act-3, saps-1, crp-1, hmr-1, evl-20, chw-1, rtkn-1, act-1, rga-3, rga-4, cdc-42, act-2, gex-3, pph-6, lgl-1, ani-1, ani-3, ani-2
